Organism: Homo sapiens
Source: Harmonizome dataset DISEASES Text-mining Gene-Disease Association Evidence Scores
Set type: disease
Association: gene-disease associations from automated text-mining of biomedical literature
Measurement: association by text-mining

Genes (42):
- GP2 (glycoprotein 2)
- TMBIM4 (transmembrane BAX inhibitor motif containing 4)
- DAG1 (dystroglycan 1)
- CLEC4G (C-type lectin domain family 4 member G)
- PIGC (phosphatidylinositol glycan anchor biosynthesis class C)
- LARGE2 (LARGE xylosyl- and glucuronyltransferase 2)
- NOTO (notochord homeobox)
- TIMD4 (T cell immunoglobulin and mucin domain containing 4)
- ERVW-1 (endogenous retrovirus group W member 1, envelope)
- AXL (AXL receptor tyrosine kinase)
- GOT1 (glutamic-oxaloacetic transaminase 1)
- IFNA1 (interferon alpha 1)
- GOT2 (glutamic-oxaloacetic transaminase 2)
- LY75 (lymphocyte antigen 75)
- TSG101 (tumor susceptibility 101)
- NEDD4 (NEDD4 E3 ubiquitin protein ligase)
- IFNAR2 (interferon alpha and beta receptor subunit 2)
- MGAT4C (MGAT4 family member C)
- SP100 (SP100 nuclear body protein)
- WIPF2 (WAS/WASL interacting protein family member 2)
- PRSS21 (serine protease 21)
- IL21 (interleukin 21)
- RBPJ (recombination signal binding protein for immunoglobulin kappa J region)
- ICAM3 (intercellular adhesion molecule 3)
- CXCL11 (C-X-C motif chemokine ligand 11)
- STAT1 (signal transducer and activator of transcription 1)
- PML (PML nuclear body scaffold)
- CD209 (CD209 molecule)
- EIF4E (eukaryotic translation initiation factor 4E)
- LIG3 (DNA ligase 3)
- ATP2C1 (ATPase secretory pathway Ca2+ transporting 1)
- CXCL10 (C-X-C motif chemokine ligand 10)
- RIGI (RNA sensor RIG-I)
- IL6 (interleukin 6)
- TYRO3 (TYRO3 protein tyrosine kinase)
- CD4 (CD4 molecule)
- KLRK1 (killer cell lectin like receptor K1)
- RELA (RELA proto-oncogene, NF-kB subunit)
- HLA-B (major histocompatibility complex, class I, B)
- TNF (tumor necrosis factor)
- MBTPS1 (membrane bound transcription factor peptidase, site 1)
- MKI67 (marker of proliferation Ki-67)

Gene list: lassa fever
A viral infectious disease that results_in infection, has_material_basis_in Lassa virus, which is transmitted_by multimammate rat of the genus Mastomys. The infection has_symptom fever, has_symptom retrosternal pain, has_symptom sore throat, has_symptom back pain, has_symptom cough, has_symptom abdominal pain, has_symptom vomiting, has_symptom diarrhea, has_symptom conjunctivitis, has_symptom facial swelling, has_symptom proteinuria (protein in the urine), and has_symptom mucosal bleeding. (Human Disease Ontology, DOID_9537)
